Organism: Caenorhabditis elegans
Source: Gene Ontology annotations
Aspect: biological process
Further genes annotated only to more specific terms: 379
Evidence codes: IBA biological aspect of ancestor; IDA direct assay; IEA electronic annotation; IMP mutant phenotype

Genes annotated directly (7):
- acr-16 (Acetylcholine receptor subunit alpha-type acr-16): involved in, IDA PMID:19020092; IEA; IBA
- egl-36 (Potassium voltage-gated channel protein egl-36): involved in, IDA PMID:11027209
- tmc-1 (Transmembrane channel-like protein 1): involved in, IDA PMID:23364694
- trpa-2 (Ion_trans domain-containing protein): involved in, IBA
- unc-63 (Acetylcholine receptor subunit alpha-type unc-63): involved in, IMP PMID:15280391; IEA; IBA
- unc-7 (Innexin;Innexin unc-7): involved in, IDA PMID:19432959
- unc-9 (Innexin;Innexin unc-9): involved in, IDA PMID:19432959

Genes annotated directly: involved in, IEA; IBA (55):
acr-24, lgc-18, acr-14, lgc-15, lgc-5, lgc-25, acr-19, deg-3, lgc-30, cup-4, lgc-9, acr-18, lgc-6, acr-5, pbo-5, pbo-6, lgc-10, lgc-8, unc-38, lgc-19, eat-2, acr-23, lgc-1, lgc-12, lgc-13,
lgc-20, acr-6, acr-21, acr-3, acr-7, lgc-7, unc-29, acr-2, lgc-31, acr-20, lgc-4, des-2, lgc-21, acr-11, lgc-16, lgc-29, lgc-17, acr-15, lgc-11, acr-10, lev-1, acr-25, acr-17, lgc-26, lgc-14,
lev-8, acr-9, lgc-27, lgc-22, acr-8

Genes annotated directly: involved in, IEA (67):
acc-1, acc-2, acc-3, acc-4, avr-14, avr-15, catp-1, catp-2, catp-3, exp-1, gab-1, glc-1, glc-2, glc-4, glr-1, glr-2, glr-3, glr-4, glr-5, glr-6, glr-7, glr-8, lgc-23, lgc-24, lgc-28,
lgc-32, lgc-34, lgc-35, lgc-36, lgc-37, lgc-38, lgc-39, lgc-40, lgc-41, lgc-42, lgc-43, lgc-44, lgc-45, lgc-46, lgc-47, lgc-48, lgc-49, lgc-50, lgc-51, lgc-52, lgc-53, lgc-54, lgc-55, lgc-56, lgc-57,
lgc-58, M03F8.6, mod-1, nca-2, nmr-2, sfxn-1.1, sfxn-1.2, sfxn-1.3, sfxn-1.4, sfxn-1.5, sfxn-2, sfxn-5, T25F10.4, tmc-2, trpa-1, vha-9, ZK867.2

GO term: monoatomic ion transmembrane transport
A process in which a monoatomic ion is transported across a membrane. Monatomic ions (also called simple ions) are ions consisting of exactly one atom.
Identifier: GO:0034220
Synonyms: ion membrane transport; transmembrane ion transport
Parent terms: is a monoatomic ion transport; is a transmembrane transport
Child terms with annotated genes: establishment or maintenance of transmembrane electrochemical gradient (1); monoatomic cation transmembrane transport (343); monoatomic anion transmembrane transport (97)
